microRNA set: cartilage development involved in endochondral bone morphogenesis (GO:0060351)
Species: Rattus norvegicus
Database: miEAA, GO Annotations indirect mature

microRNAs (1):
rno-miR-29b-3p
